# transcription regulator inhibitor activity

Organism: Canis lupus familiaris
Source: Gene Ontology annotations
Aspect: molecular function
Evidence codes: IBA biological aspect of ancestor; IEA electronic annotation

A molecular function regulator that inhibits the activity of a transcription regulator via direct binding and/or post-translational modification.

Genes annotated directly (1):
- PIAS2 (protein inhibitor of activated STAT 2): enables, IBA

Genes annotated directly: enables, IEA (23):
ANXA4, DNAJB1, DACT1, SIN3A, SRI, ID3, PURA, NKX3-1, TRIB1, TAF3, DAXX, ID2, ID4, ELK1, LEF1, HES6, NR0B2, PKD2, NFKBIA, ID1, KEAP1, TCF23, DDIT3

Genes annotated directly: enables, IBA; IEA (4):
- NFKBIL1 (NFKB inhibitor like 1)
- SMAD6 (SMAD family member 6)
- SMAD7 (SMAD family member 7)
- SNIP1 (Smad nuclear interacting protein 1)

Identifier: GO:0140416
Parent terms: is a molecular function inhibitor activity
